Organism: Drosophila melanogaster
Source: FlyBase phenotype annotations (phenotypic class, or the anatomical structure affected)

Genes whose perturbation gives this phenotype (3):
- Nct (Nicastrin): Nct<agro> (cell non-autonomous) PMID:11782316
- CycE (Cyclin E): CycE<01672> PMID:8843202
- Su(H) (Suppressor of Hairless): Su(H)<del47> (somatic clone) PMID:11390359

Phenotype: germinal vesicle
